Organism: Gallus gallus
Source: miRDB v6.0
Method: targets predicted by MirTarget, scored from 50 to 100; a score above 80 is most likely real

Predicted targets, score 80 to 90 (65):
- AAK1 (AP2 associated kinase 1)
- ADAMTS6 (ADAM metallopeptidase with thrombospondin type 1 motif 6)
- AGPAT2 (1-acylglycerol-3-phosphate O-acyltransferase 2)
- AMFR (autocrine motility factor receptor)
- ANKRD44 (ankyrin repeat domain 44)
- ARHGAP22 (Rho GTPase activating protein 22)
- BPGM (bisphosphoglycerate mutase)
- CCDC149 (coiled-coil domain containing 149)
- CCNI (cyclin I)
- CDC14B (cell division cycle 14B)
- CKS2 (CDC28 protein kinase regulatory subunit 2)
- CNOT6 (CCR4-NOT transcription complex subunit 6)
- COG3 (component of oligomeric golgi complex 3)
- COL9A1 (collagen type IX alpha 1 chain)
- DCBLD2 (discoidin, CUB and LCCL domain containing 2)
- DCDC2 (doublecortin domain containing 2)
- DUSP6 (dual specificity phosphatase 6)
- ELK3 (ELK3, ETS transcription factor)
- EPHA7 (EPH receptor A7)
- FAM20C (FAM20C golgi associated secretory pathway kinase)
- FAM234B (family with sequence similarity 234 member B)
- FAM76B (family with sequence similarity 76 member B)
- FANCG (Fanconi anemia complementation group G)
- FOXP2 (forkhead box P2)
- FUT9 (fucosyltransferase 9)
- GIGYF2 (GRB10 interacting GYF protein 2)
- INPP4A (inositol polyphosphate-4-phosphatase type I A)
- INPP5J (inositol polyphosphate-5-phosphatase J)
- INPP5K (inositol polyphosphate-5-phosphatase K)
- ITIH5 (inter-alpha-trypsin inhibitor heavy chain family member 5)
- KRT7 (keratin 7)
- KYNU (kynureninase)
- LCOR (ligand dependent nuclear receptor corepressor)
- LRCH1 (leucine rich repeats and calponin homology domain containing 1)
- LRCH2 (leucine rich repeats and calponin homology domain containing 2)
- LRP6 (LDL receptor related protein 6)
- MADD (MAP kinase activating death domain)
- MAMDC2 (MAM domain containing 2)
- MAML2 (mastermind like transcriptional coactivator 2)
- METTL16 (methyltransferase like 16)
- MGAT4A (alpha-1,3-mannosyl-glycoprotein 4-beta-N-acetylglucosaminyltransferase A)
- NHLRC3 (NHL repeat containing 3)
- NRIP2 (nuclear receptor interacting protein 2)
- NUDT4 (nudix hydrolase 4)
- ORMDL3 (ORMDL sphingolipid biosynthesis regulator 3)
- P4HA1 (prolyl 4-hydroxylase subunit alpha 1)
- PAFAH1B1 (platelet activating factor acetylhydrolase 1b regulatory subunit 1)
- PARD3 (par-3 family cell polarity regulator)
- PIM3 (pim-3 oncogene)
- PLAGL2 (PLAG1 like zinc finger 2)
- PLCXD3 (phosphatidylinositol specific phospholipase C X domain containing 3)
- PPM1L (protein phosphatase, Mg2+/Mn2+ dependent 1L)
- PPP3CA (protein phosphatase 3, catalytic subunit, alpha isozyme)
- PTPRR (protein tyrosine phosphatase, receptor type R)
- QSOX2 (quiescin sulfhydryl oxidase 2)
- RAD51B (RAD51 paralog B)
- SERPINB6 (serpin peptidase inhibitor, clade B (ovalbumin), member 6)
- SLC35E1 (solute carrier family 35 member E1)
- SLC38A6 (solute carrier family 38 member 6)
- SLC44A5 (solute carrier family 44 member 5)
- SPRY2 (sprouty RTK signaling antagonist 2)
- TENT5A (terminal nucleotidyltransferase 5A)
- THSD4 (thrombospondin type 1 domain containing 4)
- UMPS (uridine monophosphate synthetase)
- WAC (WW domain containing adaptor with coiled-coil)

Predicted targets, score 90 to 100 (31):
- CBL (Cbl proto-oncogene)
- CDC27 (cell division cycle 27)
- CHD9 (chromodomain helicase DNA binding protein 9)
- CPEB4 (cytoplasmic polyadenylation element binding protein 4)
- CPNE2 (copine 2)
- DR1 (down-regulator of transcription 1)
- GUCY1A2 (guanylate cyclase 1 soluble subunit alpha 2)
- HS3ST3B1L (heparan sulfate glucosamine 3-O-sulfotransferase 3B1-like)
- ITM2B (integral membrane protein 2B)
- KHDC4 (KH domain containing 4, pre-mRNA splicing factor)
- LANCL3 (LanC like 3)
- LHX9 (LIM homeobox 9)
- LITAF (lipopolysaccharide induced TNF factor)
- LRRC75A (leucine rich repeat containing 75A)
- MAPKAPK3 (MAPK activated protein kinase 3)
- NAP1L1 (nucleosome assembly protein 1 like 1)
- NDUFB8 (NADH:ubiquinone oxidoreductase subunit B8)
- NRXN3 (neurexin 3)
- PAG1 (phosphoprotein membrane anchor with glycosphingolipid microdomains 1)
- PRR15 (proline rich 15)
- PTPRG (protein tyrosine phosphatase, receptor type G)
- QKI (QKI, KH domain containing RNA binding)
- RGMB (repulsive guidance molecule family member b)
- SEMA5B (semaphorin 5B)
- SMAD5 (SMAD family member 5)
- SRSF11 (serine and arginine rich splicing factor 11)
- STEAP2 (STEAP2 metalloreductase)
- SV2C (synaptic vesicle glycoprotein 2C)
- XKR6 (XK related 6)
- YWHAG (tyrosine 3-monooxygenase/tryptophan 5-monooxygenase activation protein gamma)
- ZNF280D (zinc finger protein 280D)

Transcript models since retired from RefSeq, score 80 or more (76):
XM_015287408 XM_015295253 XM_015282329 XM_015287413 XM_015294119 XM_004938482 XM_015287421 XM_015287416 XM_015287430 XM_015287428 XM_015289608 XM_015296458 XM_015292379 XM_015282170 XM_015292936 XM_015291370 XM_015277284 XM_015287411 XM_015287417 XM_015288436 XM_004938480 XM_015295836 XM_015296029 XM_015296030 XM_015288435
XM_004949235 XM_015287409 XM_004938488 XM_015287427 XM_015291054 XM_015291055 XM_015282080 XM_015287418 XM_015277780 XM_015277279 XM_015292386 XM_015289832 XM_015288438 XM_004941383 XM_004939934 XM_004939933 XM_015287441 XM_015282854 XM_015287415 XM_015299329 XM_004945983 XM_015287355 XM_004943009 XM_004937339 XM_015276456
XM_015291365 XM_015287423 XM_015287424 XM_015295837 XM_015272705 XM_015277773 XM_015290559 XM_004942131 XM_015297813 XM_015287429 XM_015277249 XM_004943012 XM_015282837 XM_015293968 XM_015300792 XM_015294120 XM_015294117 XM_015287426 XM_015287410 XM_015297812 XM_015297337 XM_015297336 XM_015281968 XM_015287440 XM_004938489
XM_015275946

microRNA: gga-miR-6677-5p
